Organism: Homo sapiens
Source: miEAA, GO Annotations indirect mature

microRNAs (241):
hsa-let-7a-5p, hsa-let-7b-5p, hsa-let-7c-5p, hsa-let-7d-5p, hsa-let-7e-5p, hsa-let-7f-5p, hsa-let-7g-5p, hsa-let-7i-5p, hsa-miR-106a-5p, hsa-miR-106b-3p, hsa-miR-106b-5p, hsa-miR-1185-1-3p, hsa-miR-1185-2-3p, hsa-miR-1207-5p, hsa-miR-1237-5p, hsa-miR-124-3p, hsa-miR-1250-3p, hsa-miR-1252-5p, hsa-miR-1279, hsa-miR-1290, hsa-miR-1296-3p, hsa-miR-1303, hsa-miR-1305, hsa-miR-130b-3p, hsa-miR-1321,
hsa-miR-152-5p, hsa-miR-153-5p, hsa-miR-155-5p, hsa-miR-17-5p, hsa-miR-181a-5p, hsa-miR-1827, hsa-miR-187-3p, hsa-miR-187-5p, hsa-miR-1909-3p, hsa-miR-191-3p, hsa-miR-193b-5p, hsa-miR-199a-3p, hsa-miR-19a-3p, hsa-miR-19b-3p, hsa-miR-200a-3p, hsa-miR-203a-3p, hsa-miR-20a-5p, hsa-miR-20b-5p, hsa-miR-2110, hsa-miR-221-3p, hsa-miR-222-3p, hsa-miR-2355-5p, hsa-miR-23a-5p, hsa-miR-23b-5p, hsa-miR-24-3p,
hsa-miR-2467-3p, hsa-miR-25-5p, hsa-miR-26b-5p, hsa-miR-3065-3p, hsa-miR-3127-3p, hsa-miR-3130-3p, hsa-miR-3141, hsa-miR-3160-5p, hsa-miR-3167, hsa-miR-3173-3p, hsa-miR-3179, hsa-miR-3180, hsa-miR-3180-3p, hsa-miR-3184-5p, hsa-miR-3187-3p, hsa-miR-3196, hsa-miR-328-5p, hsa-miR-329-5p, hsa-miR-335-3p, hsa-miR-335-5p, hsa-miR-3609, hsa-miR-3616-3p, hsa-miR-3661, hsa-miR-3684, hsa-miR-3686,
hsa-miR-381-5p, hsa-miR-423-5p, hsa-miR-425-5p, hsa-miR-4257, hsa-miR-4269, hsa-miR-4270, hsa-miR-4271, hsa-miR-4428, hsa-miR-4433a-3p, hsa-miR-4433b-3p, hsa-miR-4435, hsa-miR-4436b-3p, hsa-miR-4441, hsa-miR-4447, hsa-miR-4458, hsa-miR-4464, hsa-miR-4471, hsa-miR-4472, hsa-miR-4476, hsa-miR-4481, hsa-miR-4487, hsa-miR-4488, hsa-miR-4500, hsa-miR-450a-1-3p, hsa-miR-4514,
hsa-miR-452-3p, hsa-miR-4524a-3p, hsa-miR-4632-5p, hsa-miR-4633-3p, hsa-miR-4649-5p, hsa-miR-4652-3p, hsa-miR-4667-5p, hsa-miR-4688, hsa-miR-4692, hsa-miR-4697-5p, hsa-miR-4700-5p, hsa-miR-4701-5p, hsa-miR-4722-5p, hsa-miR-4725-3p, hsa-miR-4731-5p, hsa-miR-4736, hsa-miR-4737, hsa-miR-4739, hsa-miR-4742-5p, hsa-miR-4743-3p, hsa-miR-4745-5p, hsa-miR-4747-5p, hsa-miR-4748, hsa-miR-4749-3p, hsa-miR-4751,
hsa-miR-4755-3p, hsa-miR-4756-5p, hsa-miR-4761-3p, hsa-miR-4763-3p, hsa-miR-4768-5p, hsa-miR-4779, hsa-miR-4793-3p, hsa-miR-4796-3p, hsa-miR-483-5p, hsa-miR-488-3p, hsa-miR-500b-3p, hsa-miR-510-5p, hsa-miR-5195-5p, hsa-miR-5196-5p, hsa-miR-519a-3p, hsa-miR-519b-3p, hsa-miR-519c-3p, hsa-miR-519d-3p, hsa-miR-520a-5p, hsa-miR-525-5p, hsa-miR-526b-3p, hsa-miR-548aa, hsa-miR-548ah-5p, hsa-miR-548ap-3p, hsa-miR-548as-3p,
hsa-miR-548at-3p, hsa-miR-548ay-3p, hsa-miR-548s, hsa-miR-548t-3p, hsa-miR-548v, hsa-miR-556-3p, hsa-miR-5580-3p, hsa-miR-5681a, hsa-miR-570-3p, hsa-miR-578, hsa-miR-588, hsa-miR-590-3p, hsa-miR-602, hsa-miR-6072, hsa-miR-6077, hsa-miR-615-5p, hsa-miR-631, hsa-miR-634, hsa-miR-635, hsa-miR-637, hsa-miR-6500-5p, hsa-miR-6502-3p, hsa-miR-658, hsa-miR-6715b-5p, hsa-miR-6716-5p,
hsa-miR-6721-5p, hsa-miR-6722-3p, hsa-miR-6722-5p, hsa-miR-6729-5p, hsa-miR-6730-5p, hsa-miR-6732-5p, hsa-miR-6735-5p, hsa-miR-6742-5p, hsa-miR-6743-5p, hsa-miR-6752-5p, hsa-miR-6754-5p, hsa-miR-6756-3p, hsa-miR-6756-5p, hsa-miR-6761-5p, hsa-miR-6766-5p, hsa-miR-6769a-5p, hsa-miR-6769b-5p, hsa-miR-6774-5p, hsa-miR-6780b-5p, hsa-miR-6793-5p, hsa-miR-6795-3p, hsa-miR-6795-5p, hsa-miR-6798-5p, hsa-miR-6801-5p, hsa-miR-6804-5p,
hsa-miR-6808-5p, hsa-miR-6816-5p, hsa-miR-6826-3p, hsa-miR-6828-5p, hsa-miR-6833-3p, hsa-miR-6842-5p, hsa-miR-6845-3p, hsa-miR-6846-5p, hsa-miR-6848-5p, hsa-miR-6864-5p, hsa-miR-6871-3p, hsa-miR-6873-3p, hsa-miR-6874-5p, hsa-miR-6876-5p, hsa-miR-6879-5p, hsa-miR-6880-5p, hsa-miR-6885-5p, hsa-miR-6887-3p, hsa-miR-6887-5p, hsa-miR-6891-3p, hsa-miR-6891-5p, hsa-miR-6893-5p, hsa-miR-7106-5p, hsa-miR-7109-5p, hsa-miR-7110-5p,
hsa-miR-7150, hsa-miR-7154-3p, hsa-miR-7515, hsa-miR-765, hsa-miR-766-5p, hsa-miR-7843-5p, hsa-miR-7854-3p, hsa-miR-8059, hsa-miR-8065, hsa-miR-8089, hsa-miR-873-3p, hsa-miR-876-5p, hsa-miR-92a-2-5p, hsa-miR-93-5p, hsa-miR-940, hsa-miR-98-5p

microRNA set: negative regulation of glucokinase activity (GO:0033132)
